# mmu-miR-5112

Organism: Mus musculus
Source: Enrichr library miRTarBase 2017
Set type: experimentally supported targets of a microRNA
Resource: http://mirtarbase.mbc.nctu.edu.tw/

Genes (9):
- Akr1d1 (aldo-keto reductase family 1, member D1)
- Arid5a (AT-rich interaction domain 5A)
- Csmd3 (CUB and Sushi multiple domains 3)
- Gabra1 (gamma-aminobutyric acid type A receptor subunit alpha 1)
- Igdcc4 (immunoglobulin superfamily, DCC subclass, member 4)
- Nkain3 (Na+/K+ transporting ATPase interacting 3)
- Rhbdl2 (rhomboid like 2)
- Ybey (ybeY metallopeptidase)
- Zfp322a (zinc finger protein 322A)
